Organism: Homo sapiens
Source: Harmonizome dataset HPO Gene-Disease Associations
Set type: phenotype
Association: gene-phenotype associations by mapping disease genes to disease phenotypes
Measurement: association by data aggregation

Genes (14):
ACVRL1, CYB5R3, EGLN1, ENG, EPAS1, FH, GATA1, HBA1, HBB, JAK2, PKLR, SH2B3, SLC30A10, VHL

Gene set: polycythemia
Abnormally high mass or concentration of red blood cells in the blood, either due to an increase in erythropoiesis or a decrease in plasma volume. (Experimental Factor Ontology, EFO_0005804)
Link: http://compbio.charite.de/hpoweb/showterm?id=HP:0001901
